Organism: Homo sapiens
Source: Harmonizome dataset Allen Brain Atlas Prenatal Human Brain Tissue Gene Expression Profiles
Set type: tissue
Association: gene-tissue associations by differential expression of gene across tissues
Measurement: gene expression by microarray

High expression (1339):
VENTXP1 ZNF835 PRELID3A FLJ25758 PTP4A1 NAB2 ASZ1 STK35 AMTN NHSL1 NFIL3 ARRB2 OR10G3 P2RX1 VENTX KRTAP15-1 PROM2 DUSP29 EHMT2 GH1 SPAST CEACAM4 ZNF277 OR9Q2 KCNJ11
NUCB1 NXPE1 SLC19A2 SLCO4A1 CCDC183 PHAF1 CACHD1 TFDP1 SLC71A1 ALKBH8 LCN8 CEL SUGP1 TUBAL3 CTTNBP2NL LCK CARMIL3 JMJD1C RB1CC1 MIR1-1HG LOC648987 RAB7A TUBB3 TGM5 ENPP7
TTC5 EARS2 GART IFNG COPS2 WDR27 MAGEA5P CSNK1A1 NPM3 TMEM115 RNF34 TMEM239 ACTL7B FGFR4 CENPVL1 GBGT1 DDX46 FARS2 ERGIC3 RBMX2 CCDC171 XRN2 ZNF567 KLC4 OR4M1
AKT2 MRPL45 OR2D3 ZNF606 CAPZA2 CTC1 AP4M1 TRPV4 EIF2A LOC642929 HMBS TMED3 CYP2D7 GPR32 RENBP NOB1 ZNF318 SKIC8 ZNF10 HSPG2 CLPTM1 KLF17 SLC7A5P2 PAK5 OR1A2
PIP5K1A INO80E DCLRE1B VTN LOC284242 CDC5L ZNF607 TRIQK FAM174C RHOQP3 FASTKD3 NKRF C1GALT1C1 TRIM16L FAM86C2P ATF4 DMAC1 PKDCC AGK SEMA4A ABHD17B SNX4 OR2A12 THEM6 UEVLD
GPR156 CYP2W1 INSC CEP170 GRK1 TNKS2 TRAPPC8 CCNG1 MTMR6 CEP170P1 LPCAT4 HPS6 RBCK1 PRRG2 ANKRD31 SMIM12 WDSUB1 ZNF41 COMMD8 MCOLN1 ASB7 TRIM27 LOC100130357 PHOSPHO2 OR1L6
GABPB1-IT1 GNB4 REP15 RHOU CRLF2 SLC45A1 LONRF1 PINX1 ZCCHC7 KIAA1586 NAP1L4 HIF1A RPLP0P2 LINC02909 PKLR CIART BRD4 ATF2 TBC1D25 NIPSNAP1 KIRREL3-AS3 LRIG2 MTHFD2 EXOC6B EIF2B3
OR5A2 CSNK2A1 TMED1 PFKM PCED1A LDHAL6A ZNF552 ZNF33B TIGD5 TIMM29 PXT1 CCT3 CCDC141 APLP1 SYT8 ZC3H12C PARGP1 ZNF304 KLF10 LINC01002 QARS PPME1 ACTRT1 MRPS7 EIF4B
ST7 HDHD5 NEU1 OR10AD1 SNX16 ACTL8 SLC25A53 ALKBH2 AKR1C6P AP1S1 CDC40 GHDC ACACB LOC338667 FBXO42 RRP9 SC5D ANKRD34A LOC100286895 FEZ1 TP53RK FHL3 KBTBD7 KRT8P41 RNF182
ATG13 DIRAS1 PRO2012 GPATCH1 LOC340085 APH1A WDR4 SPO11 EXOSC5 TXNL1 C1orf220 KHDRBS2 NUP88 CAMK4 ACSM2A ACOT6 ARID4A SLC5A11 GPR12 SLC25A17 PWP2 RBFA SMNDC1 FIRRE NLE1
VMP1 BCAP29 NOP2 BLTP1 ATAD3A CCKBR FCRL3 GRIP1 ACSM3 PIN4P1 GRIK5 DALRD3 CNOT9 PQBP1 ANKAR UBP1 LINC00470 SKP2 RFPL3S MTRR CERS4 UBA2 FHIP1B CCT2 FMO5
EMD PDS5B GTPBP2 CALML5 RPL7A PPA1 GMEB2 KPNA3 SLC30A7 TFF1 BTBD1 LRRC55 MPG THBS1 NKAPD1 DCTN2 CCL14 NCOA4 AHCY ZBTB5 PCIF1 G2E3 MRPL44 ACTR3 RPLP0
ARMC1 CCNC DIMT1 LGALS9B CTBP2P5 IDI2 LMTK2 TEDC1 PHTF2 ZNF624 RBM45 KARS1 RPL15 GABRB3 ALS2 USP20 TOR1A S100P ZUP1 PEX3 CYB5D1 NFATC4 NEK8 PGLS TSEN2
ATIC DNAJC6 LOC100130331 LRP5 EXOSC4 RAB28 LYSMD3 RIOK2 INTS4P1 ANKRD13B SRGAP2C ZNF551 TIMM17B GANAB AKR1A1 SLC35A3 MORC3 BMI1 ATP8B1 GOLT1B DDX21 OR2G6 BANF1 LOC643797 PPP1R2
SSX9P PFDN4 CHMP5 TAF1 TEKT2 DIS3 TTC4 QTGAL TMEM60 GET3 CCDC69 PSMD9 SEC24B SDHB LOC728739 EXOSC6 EIF2B2 NEIL1 GMPR2 SSX2IP PDXDC1 SGPP1 ZNF749 NUP42 GPR4
ZNF32 POLR3F AKAP10 ATG14 ZNF655 STK11 NUDCD1 TXNDC9 SELENOS TMEM214 GAL3ST2 TKFC HDAC2 SMG1P5 ABCF2 RNF19B USP19 ACSM6 ODF2L FLAD1 GATB LRRC40 ZBTB14 TOP3B PDIK1L
SENP3 EEF2 RBM48 PASK IKBKG KLK4 LINC02908 TASOR2 PUM2 ANKZF1 FUZ LOC220729 SAMTOR ARHGAP32 MTDH ZMYND8 CENPT ZNF581 MPHOSPH10 MRPS27 TRIM28 PDE10A ENTPD5 SGSM3 TRIM3
LOC100288570 SNTN SLC35H1 EIF3D BCL9 TIGD7 PAOX RPP38 CXCL6 MCPH1 POM121L8P NPBWR2 POLR1A AFMID LOC154761 DPH5 RASGRP4 MRPL15 DNAL4 GOLGA2P10 ZNF721 COL9A2 ADISSP KCNK9 EPHA6
IGBP1 IGSF8 ANKRD13C OR51E1 SCYL2 NAA30 POLR1C ARHGEF3 FRK POM121C SPATA3 ZNF354B MTHFD1L NELL2 EEF1A2 NAPB AP2B1 HEATR3 DNTTIP2 PRPF39 ABCE1 ZNF414 ADAMTSL4-AS1 TRIM46 ART4
SERF1B ENOPH1 UBE2D1 TMEM150C MROH7 ZNF284 TUBA3D CAPRIN1 RPUSD2 EXOC8 EME2 USP9Y ANKMY2 ATP8A1 LMX1B CTU1 LOC100128416 FBXO6 STAU1 SSX2B RPUSD4 TDRKH PPFIA2 RSL1D1 ARL5B
ZNF124 WASHC2C FER1L4 RBX1 ZNF510 COMMD7 RAB24 MATR3 PGD CSN1S1 ZNF514 PPFIBP1 LYRM1 TNPO1 EP400 RHOB TRMT1 SNORD22 DLGAP1-AS2 EXOC2 RABGGTA ST3GAL6 MORN3 THEMIS2 TIMM44
LINC02877 RBMXL1 KCNQ4 LOC100131360 RBM3 KANSL2 GNL3 TBL1XR1 ARHGEF9 MRI1 DDX20 CHRNA2 CFL1 ZNF300 PKN1 PHYHIP PADI6 MAST2 ABHD10 PCDHB15 ADCYAP1R1 ZBTB18 FBXL4 PRRG3 ANKRD44
OSBPL8 RUSC1 ZSCAN2 SEC22C MAPK8 KCNT1 NIF3L1 ID2 DPY19L3 FRMD3 EDC4 SRP19 MED13L RASL10A CROCC RNF38 B3GNT5 CACNG5 AKAP9 TKT BRPF1 HDHD3 SYT16 TOMM20 PCF11
KLF11 SLC39A6 CABP2 IPO11 AP1S3 ZNF585B PDCD2 PARD6A LCMT2 PLGLB1 RS1 TRIR VEZT IGSF3 GPLD1 SNRNP48 INTS6 MTMR4 QTMAN FDFT1 EPG5 MGC39545 SRGAP2 FAABTP REV1
CCDC82 DNAJB3P JMJD7 ATP8B2 FAM131B NONO RNPEPL1 PMS1 NR2C2AP MYCN HYOU1 MRPL38 P2RX2 PRMT7 PTP4A2 ZNF718 SH3BP2 TTTY21 MPP4 C11orf71 SHQ1 FAN1 LYPLA1 EIF4BP3 AGAP9
POLR1D ADCY6 ANAPC7 PTDSS1 DNAJA3 PRKAA2 ZFP30 IGFBP2 DPPA2 ZNF555 FEM1C FAM76B APOBEC3H DMTN FERMT2 ZFR RXYLT1 PUS3 SRR KLHDC3 E4F1 SLC25A16 EML1 ZNF407-AS1 CTU2
LOC100132705 DYNLT2 ENSA ZBTB6 GAS6 EIF4A2 HERC3 GPR85 HAX1 MYRFL CNOT8 PARP3 TADA2A RUSC1-AS1 NFE2L3P2 DYRK2 SERPINA4 DNAJB7 C1orf87 CCNH KLHL8 LRRC45 CYBC1 SLC6A16 AKT1
PAGE1 UBA3 INO80B MYH10 ARFIP2 LINC01191 WBP2NL LOC100418883 ZNF333 SMG7 RABL6 C1QBP ZNF140 DLST LOC100133920 APCS ING2 KCNK4 WDR13 ZNF654 C1orf198 ARL15 TOMM70 SEC24A TRIAP1
NARS2 PIM2 SSBP2 FBXO33 CPOX WRNIP1 DGKH PCDHB6 UNC5A ZNF263 MYLK3 YY2 PCDHB7 IRF4 GDI2 KREMEN1 PAK1 LTK LOC407835 TNPO3 MRPL3 FABP7 NFE2L3 HECTD2 MATN4
C1DP3 PRRT2 MTMR3 ANKRD13D IMPDH2 YIPF4 OR4C45 LNPK DPH2 RPSAP9 TDP2 DHX33 ARMC10 MARS2 SCYL1 CHST15 LOC100128108 DYNC1I2P1 SDHA LOC126170 TSPO2 SREBF2 CBY2 TTC23L TLX3
HEBP2 NKAIN1 FAM170A REG1CP NOBOX SPATA9 DIPK1B GMPPA DNMT3L C14orf93 SLC38A2 VPS52 NDUFAF2 UBXN6 TOPBP1 RBM6 LINC01588 USP10 SLC26A4-AS1 PNMA6A ZNF747 RBBP4 ROGDI MANEAL FBXO44
C10orf88 TRAP1 NAMPT COPE TRAM1L1 BMP1 FAAP100 SEC24C SSH1 SUMO2 RAB17 ASPH HECTD3 PDCD10 CLIP2 CAPN7 ATAT1 CMTR2 GLP2R SCAMP1 H2AC25 RABEPK LINS1 ABHD13 CFAP100
ZBTB11 LGALS4 MAGEA9 PRKAR1B B4GALT3 RESF1 PUS7L MICU1 RNF113A SPMIP10 TMTC1 PCDHB14 TSPO MAP2K2 SETMAR ABRA WDR74 OR5P2 ZNF619 DNAJB4 KPNA5 ACAT1 DENND11 UBA6 CEP76
AFAP1-AS1 OR9G9 DDX5 FOXD2-AS1 TMEM181 EXOC3L4 MIPOL1 WRAP53 CDK7 MACROD1 MUSK CSAD PAM16 FTCD RSL24D1 BTNL8 AZU1 COX15 ZMPSTE24 RUVBL1 SACK1F TNFRSF13C TSSC4 ZFP1 FOXG1
DHDDS GNAI3 LBX2 DHPS KTI12 RTN2 HSP90AB1 SATB2 RPSAP52 TWF1 MARCKSL1 OR9Q1 ATAD3B MED21 SAV1 ZNF614 CCDC107 WDR12 ABHD2 CLK1 AGXT2 ZYX SRP54 HCN3 RIPK3
EXOC5 ADGRF4 FBXL6 SLC75A1 ZPR1 FBXO22 COG6 WNT1 HIGD1C BRDT DACT1 BAIAP2-DT CTSE DBNL GSKIP RNF19A NOA1 YTHDF2 CSGALNACT2 FTSJ1 PRRC1 ALOX12P2 TAS2R43 SDAD1 ZNF836
STAM MLX PPP1R2B TTC33 FER1L5 VMA22 AURKC POTEKP LRRC4B OR5AC2 YWHAEP5 BIVM TRIM51 ATRIP MRGBP RBM12 ZNF233 GLYR1 MYNN MAML3 TMEM106B PISD GJC1 SNX7 SCAF4
THG1L LRRC3 MRPL24 DMRT1 TMEM43 PANK1 TBK1 CCP110 ATOH7 MAD2L1BP LYAR ENO4 COX7A2L SNX25 RSL24D1P11 INO80 TRAPPC1 SIRT1 TRIM15 UBAC2 BACC1 COQ3 USF1 KCNT2 PCDHAC1
NNT HNRNPLL ACTG1P4 POPDC1 RALGPS1 STIMATE GNAI1 TSPAN13 KLHL32 ZNF670 AIRIM CBFB IRGM EXOC3 CNTNAP3 SEPHS2 DND1 KHK PPTC7 LOC100133131 DCHS2 FAM201B EIF3A G6PD SMG1P2
LINC02901 POLR3E ZNF347 EEF1A1P12 URB1 LOC100289026 CARS1 NSMCE2 SH3BP5L NADK ZNF781 SPRY2 NUS1 PPP1R26 NDRG1 EIF3LP3 ELK4 CUEDC2 SLBP TANGO2 BPNT2 KIDINS220 TFCP2L1 LINC01341 ZG16
IQCJ TTC9C TIA1 NME1 IL36RN EIF4ENIF1 RNF138 MMP21 PPM1B PRKCA HOXA9 ATP5F1A HAND2 BZW2 LETMD1 SPAG4 ZNF840P MTHFSD RANGAP1 LOC100132304 SLC9B2 ZBED8L EIF4A1P4 YLPM1 EXOSC1
CHMP3 MLF2 UTP14C KRTAP1-4 FAM135A PHACTR1 PSMD10 CCT4 TIGAR RAB23 SQLE NUP160 POLRMT CCDC112 CGB5 LOC391722 MEGF9 SERPINE2 LINC00474 ENTPD6 CYB561D1 CSNK1A1L ACSBG2 ZGLP1 DYRK1B
GABRA6 POLR3G C1D SLC11A2 TCF20 DOK5 ZNF821 GPR31 RAP2B WAC-AS1 CHCHD1 SURF1 FOXI1 SLC6A13 UBTF RFPL4A CTDNEP1 DKKL1 CNOT10 LOC93622 IRS2 MDN1 CHSY1 RLIM TRMT10C
TMEM128 UBTD2 PTGES3 UBR3 CHD2 DHX34 MEX3B LRCH2 LOC100129321 TMEM81 SYNDIG1 MTCP1 ZNF711 EHMT1 DOCK9 SEPTIN5 MIOS KCTD19 CRLS1 OXSM CA5BP1 NECTIN3 WFDC13 METTL13 THNSL1
DNM1L FPGS IQCF5 LIM2 MC3R NIPSNAP3B MVB12A COPB1 FLG ACTR5 LRRC61 LOC728175 GK2 VMAC CNBD1 NHERF4 SCAND3 CAMSAP1 SBF2 NUBPL ZRANB2 ZNF229 STRADA SMIM22 RNASE9
LOC148709 DDX59 PCMTD2 CPEB4 EPHA7 STX6 BRD8 NLRP2 ZNF280D IER5 PER2 ZNF34 KCNK2 ZMYND19 ZNF596 EWSR1 GBA3 DCTPP1 SLX1A ZNF285 ITSN1 JAGN1 INTS4 ARFIP1 NTAQ1
MRPS18A USP5 SHBG ARFGAP3 LOC653602 COMMD5 SKIL CEP290 DEFA4 GALK2 LAMTOR1 SI ACLY ZNF214 FCRL2 AMER2 SEC61A2 OSBPL11 NUMB PECR OR13F1 PYCR1 ABCA11P TADA2B LY6E
ZNF667 KCNJ5-AS1 P3H3 ZNF518A CHFR CSNK1A1P1 CACNG7 RTF1 ZBED10P POF1B KIF18B PGS1 ZNF302 KRT33B CWC22 ZNF683 ADCK2 REC8 TASP1 UTP6 BZW1 PAK4 COPS7B WDR53 DAP3
UQCC6 OR3A1 DEFB107B PGLYRP4 EIF4A1 POLD2 TUBE1 VARS2 SLC51A BRIX1 SDHAF4 GRAP2 TMEM168 CYRIA DTD2 EEF1G ST3GAL1 KRT79 WDR59 AFF3 HNRNPAB ZFP28 TMC3 TUBB4A GDI1
KPLCE KRABD4 ZNF354A TAX1BP3 PSPN TRPV3 PRMT3 SPSB3 OGFOD1 KDM1B POLK NELFB TOP1P2 MB21D2 NAT9 CEP135 PPP4R3B ABHD6 RNF41 WDCP MTREX PDCD1 SPEM2 TRPC4AP UBE2G1
PCDHGA8 CCZ1 RINT1 VPS37B TXN2 TERF2 FBN3 WDR76 AMELY GTF3C2 ZNF217 CBLB SLC41A3 SPDYE2B MZT1 SLAIN2 H2BC18 MICAL2 ZNF697 SLC35B2 ZNF23 LRFN4 DYNC1LI1 LPL ECHDC3
ADAD2 YIPF5 NCKAP1 BLTP2 VPS33B DTNB LACTB SON TPGS1 LOC90834 USP21 SERF1A CCDC51 MICALL1 IDH1 LINC00593 SP9 DIP2C KCNK5 COQ4 CAVIN4 USP34 UAP1 MYH11 JMJD4
STK4 EDEM3 SLC25A11 ACD TRIM16 RCE1 OR5K4 TEX55 CTDSPL2 PCGF1 UQCRQ KLF13 RIF1 RPS15A BCLAF1 CCDC186 FCHO2 RPL10 DNAAF5 DDX56 PDE4D KATNBL1 MOCS2 PPAT FOXB1
CCDC106 SEH1L PKP3 STX5 LMBR1L HIVEP2 OTC SNHG12 DYDC1 ANAPC2 OR52W1 SIGLEC1 RORC EIF3E

Low expression (277):
BAMBI WLS DERA TMEM45B RNF135 SUGT1P4-STRA6LP-CCDC180 TMEM86B APBB1IP SPMAP2 WIPI1 TRAM2-AS1 PYGL REM2 HERC6 CEBPD PABIR1 CLCN5 PLAT MGST2 DNMBP PRR5L NLRX1 NDUFA1 HCG9 PABPC4L
PCBD2 NR2C1 NLRP3 TMEM109 ITGB5 MT1M CCDC18 NOS2 THBD HEXB IFI44 BORCS5 QPRT NRIP3 RGS16 LOC284912 OLFML2A UBAP1L LOC642441 KRT10 CCNB2 ALAS2 CCDC102A CDKN1A ADGRE5
SLC18B1 WHAMM SOX6 SEC61G ELAVL1 HES1 DHRS3 CREB3L2 GLG1 CAAP1 SLC26A11 MTSS2 RELB TMEM51 TRPM6 COL8A2 DSP JDP2 STAT6 SMCO4 HOXA11 SIK2 MRPL20 QRFP FKRP
AGFG2 HMCN1 CCT6B TM4SF1 TSPAN9 MT2A SEM1 LTBR LINC00472 OAZ3 QTRT2 MT1E RGMA ZFP36 LOC646626 RAB41 ALDH9A1 FYB1 EPHB3 UTRN CYP4A11 VGLL3 SCRG1 SUGT1P3 CCDC89
C1QC NLRP11 PGPEP1L HLA-G NT5E MELK DZIP1 GNG13 PLXDC1 LINC01590 TMTC2 CYP39A1 RTKN TBC1D22A-AS1 FLJ13224 RGN NDUFAF8 GYG2 ALDH7A1 RGS10 TBXT PCBD1 PRXL2C GREB1 HLA-E
GLIPR1L2 OAS2 GADD45B TRAF5 NKAIN4 CCDC80 ATP5ME CCN1 CCDC191 SPOCK2 MX1 PARK7 FCER1G CMKLR1 HLA-J DEFB135 OR56A5 CDHR1 DTX2 LYL1 RASAL3 PALLD ZBTB4 PROCR ERCC6
KPNA4 FCGR1A ATG10 RHBDF2 TLR1 GCAT FERMT1 NAGA PGA3 IL1B GAREM2 OXNAD1 LETM2 TRAF3IP3 ABHD5 SAT1 ANK1 ODF2 AHSG PRKCH CCL21 MICOS10 OR7G1 S100B ETS2
DDAH1 P3H2 CX3CR1 TEF WFDC1 PCCA DNASE1L3 PDE8B SLC39A9 SLC7A7 TNP2 IL3RA CRIPTO3 BCHE RECK GJB2 DNAJC24 RARA SEPTIN9 SOX9-AS1 SH3TC1 MAPKAPK3 RAB37 ANXA4 KCNA5
PTGDR2 LARS2 SYK HTRA1 SLC43A3 FOXO1 LOC100129455 KANK4 TRPM4 LAMP5 WDR91 KCND1 PTGER4 JCAD TRAF3IP2 FAM110C KCNE3 ITGB2 STAB2 C22orf39 UBE2L3 SLC16A6P1 NFASC HBG1 PTAFR
CLIC3 KLRC1 SMAD5-AS1 EYA2 COL9A1 MEIS3P1 CLEC18B SMAD7 CHPF OR8U1 TRAF3IP2-AS1 BCAN STX16 ST8SIA5 DNAH3 OAZ1 APBB2 ZNF843 CDKN2A ARAP2 ENO3 GSTM5 AMHR2 KCTD14 ITGA7
SRARP ENTREP1 PLAAT2 CCDC9B OR10H1 BMS1 ZFP36L1 LOC100287852 G0S2 TMEM45A GGTA1P RGS18 HBB DMD HEPH HLA-B LAMTOR4 SPAG8 RNASEL CDK1 LMOD1 METTL15 AIF1 DRAM1 RAB11FIP1
ESPN PRRX1

Gene set: outer CP in lateral temporal-occipital cortex
